microRNA set: positive regulation of mRNA catabolic process (GO:0061014)
Species: Mus musculus
Database: miEAA, GO Annotations indirect mature

microRNAs (37):
- mmu-let-7b-5p
- mmu-miR-488-3p
- mmu-miR-1933-3p
- mmu-miR-126a-5p
- mmu-miR-29b-3p
- mmu-miR-297c-5p
- mmu-miR-29a-3p
- mmu-miR-759
- mmu-miR-297b-5p
- mmu-miR-3108-5p
- mmu-miR-1195
- mmu-miR-27a-5p
- mmu-miR-297a-5p
- mmu-miR-15a-5p
- mmu-miR-7b-5p
- mmu-miR-19b-3p
- mmu-miR-3082-5p
- mmu-miR-29c-3p
- mmu-miR-3089-5p
- mmu-miR-743a-3p
- mmu-miR-743b-3p
- mmu-miR-471-3p
- mmu-miR-804
- mmu-miR-146a-5p
- mmu-miR-665-3p
- mmu-miR-139-5p
- mmu-miR-466g
- mmu-miR-675-3p
- mmu-miR-758-3p
- mmu-miR-5119
- mmu-miR-3097-3p
- mmu-miR-362-3p
- mmu-miR-434-3p
- mmu-miR-329-3p
- mmu-miR-21a-5p
- mmu-miR-207
- mmu-miR-717
